Phenotype: abnormal midbrain-hindbrain boundary development
Species: Mus musculus
Database: Mouse Genome Informatics, Mammalian Phenotype annotations of single-gene genotypes
Description: anomaly in the formation of the midbrain-hindbrain domain, comprised of the mesencephalic vesicle and the first rhombencephalic vesicle at early somitogenesis stages; an organizing center at the boundary patterns the midbrain and hindbrain primordia of the neural plate
Identifier: MP:0004096
Synonyms: abnormal isthmic organizer development; abnormal isthmomesencephalic boundary development; abnormal isthmus development; abnormal isthmus organizer development; abnormal MHB development; abnormal midbrain-hindbrain organizer development
Parent terms: is a abnormal midbrain-hindbrain boundary morphology

Genes whose perturbation gives this phenotype (9):
- Hira (histone cell cycle regulator): Hira<tm1Pjs>/Hira<tm1Pjs> PMID:11884616
- Mid1 (midline 1): Mid1<tm1Mero>/Y PMID:20181585
- Lmx1b (LIM homeobox transcription factor 1 beta): Lmx1b<tm1Rjo>/Lmx1b<tm1Rjo> PMID:17166916
- Hsd17b7 (hydroxysteroid (17-beta) dehydrogenase 7): Hsd17b7<tm1Gibo>/Hsd17b7<tm1Gibo> PMID:18669642
- Hesx1 (homeobox gene expressed in ES cells): Hesx1<tm1Icar>/Hesx1<tm1Icar> PMID:17360769
- Wnt1 (WNT family member 1): Wnt1<tm1Brd>/Wnt1<tm1Brd> PMID:2205396
- Ssbp3 (single-stranded DNA binding protein 3): Ssbp3<Tg(SOD1)1Hssk>/Ssbp3<Tg(SOD1)1Hssk> PMID:15857913
- Otx2 (orthodenticle homeobox 2): Otx2<tm3(otd)Asim>/Otx2<tm3(otd)Asim> PMID:11731460
- Gbx2 (gastrulation brain homeobox 2): Gbx2<tm1.1Mrt>/Gbx2<tm1.1Mrt> PMID:9247335
